Upper rhombic lip late (url late), Brain
Mus musculus, singleCellBase

Papers: Resolving medulloblastoma cellular architecture by single-cell genomics
Tissue: Brain

Markers, PMID 31341285 (4):
Otx2, Pax6, Sla1a3, Wnt1
